Organism: Homo sapiens
Source: SynGO expert annotations, shown on human orthologs

Genes annotated directly (1):
- ITPR1 (inositol 1,4,5-trisphosphate receptor type 1): (Intact tissue, Antibody, Electron Microscopy) PMID 1311032

Synaptic term: integral component of presynaptic SER membrane
Parent terms: under presynaptic SER membrane
